# response to prostaglandin E

Organism: Mus musculus
Source: Gene Ontology annotations
Aspect: biological process
Evidence codes: IEA electronic annotation; IMP mutant phenotype; ISO sequence orthology; TAS traceable author statement

Any process that results in a change in state or activity of a cell or an organism (in terms of movement, secretion, enzyme production, gene expression, etc.) as a result of a prostagladin E stimulus.

Genes annotated directly (9):
- Ptger4 (prostaglandin E receptor 4 (subtype EP4)): acts upstream of or within, ISO | involved in, ISO
- Ccr7 (C-C motif chemokine receptor 7): involved in, TAS PMID:16621978
- Gnai1 (G protein subunit alpha i1): involved in, IEA; ISO
- Aanat (arylalkylamine N-acetyltransferase): involved in, ISO; IEA
- Gnrh1 (gonadotropin releasing hormone 1): involved in, IEA
- Ptger1 (prostaglandin E receptor 1 (subtype EP1)): acts upstream of or within, ISO | involved in, IEA; ISO
- Ppp1r9b (protein phosphatase 1, regulatory subunit 9B): involved in, IEA
- Oxt (oxytocin): involved in, IEA
- Scn11a (sodium channel, voltage-gated, type XI, alpha): involved in, IMP PMID:19146922

Genes annotated directly: involved in, ISO (4):
- Tgfbr3 (transforming growth factor, beta receptor III)
- Gnaq (guanine nucleotide binding protein, alpha q polypeptide)
- Cyp27b1 (cytochrome P450, family 27, subfamily b, polypeptide 1)
- Gnas (GNAS complex locus)

Further genes annotated to more specific terms (16):
- Acaca (acetyl-Coenzyme A carboxylase alpha)
- Adcy6 (adenylate cyclase 6)
- Akap8 (A kinase anchor protein 8)
- Akt1 (Akt serine/threonine kinase 1)
- Ccl19 (C-C motif chemokine ligand 19)
- Ccl21a (C-C motif chemokine ligand 21 (serine))
- Ccl21b (C-C motif chemokine ligand 21B (leucine))
- P2ry4 (pyrimidinergic receptor P2Y, G-protein coupled, 4)
- P2ry6 (pyrimidinergic receptor P2Y, G-protein coupled, 6)
- Prkaa1 (protein kinase, AMP-activated, alpha 1 catalytic subunit)
- Prkaa2 (protein kinase, AMP-activated, alpha 2 catalytic subunit)
- Prkce (protein kinase C, epsilon)
- Ptger2 (prostaglandin E receptor 2 (subtype EP2))
- Ptger3 (prostaglandin E receptor 3 (subtype EP3))
- Sfrp1 (secreted frizzled-related protein 1)
- Tnfsf4 (tumor necrosis factor (ligand) superfamily, member 4)

Identifier: GO:0034695
Synonyms: response to prostaglandin E stimulus
Parent terms: is a response to prostaglandin; is a response to alcohol; is a response to ketone
Child terms with annotated genes: cellular response to prostaglandin E stimulus (19)
